Organism: Homo sapiens
Source: Enrichr library Rummagene transcription factors
Set type: gene sets mined from supplementary tables of open-access papers
Resource: https://rummagene.com/

Genes (1809):
PKIB ARHGAP44 NSMAF KIFC1 TNFRSF11B IL27RA FGF7 INF2 FXYD5 TSHZ1 ARHGAP22 HPS1 BMPER HOXD4 NCALD GLT8D2 XRN1 ZDHHC17 ADAMTS6 TMEM91 STPG2 CFAP298 EPHA6 NIPAL3 CCDC157
KLHL17 SLC22A2 PCLAF KCND2 LTBP1 UHRF1 MYO1D CASP4 HSPG2 KCNN2 MAPK13 PIGV CNTN5 KCND1 POLRMT ARID3A DCN RECQL4 ZNG1C TRANK1 CDH20 POC5 TMEM204 DTWD1 NPTX1
FAM222B HLA-DRB1 UBE2C TLR4 LTBR IGDCC4 ZNF585A GNG11 FAM20A MTFR2 POLR1A FLT3LG LACTB2 ALX4 TC2N ZNG1F GALNT12 TNFRSF14 IFIT1B SLITRK1 RFFL NIPAL2 FBF1 GAPVD1 LAMA3
CDH11 CHRDL2 DAB2 RIBC2 TMEM97 MYD88 ABCC8 SHLD3 MEIS1 TENT5C RALGPS1 NAA80 VASN FZD1 CACNA1C HYAL3 SLC10A1 SLC41A3 APPL2 KAT2B SLC7A10 CTIF SLC19A3 TMEM25 USH2A
STAMBPL1 AKAP14 ACP3 HELZ VEPH1 GATD3 CLDN12 CDCA2 B3GAT2 RHOBTB3 INSIG1 LPCAT2 ACAN MR1 EDEM1 OSR2 EDA VSIG10 EIF4ENIF1 FASTKD5 EVA1B KLF4 SLC17A8 SLC4A8 APOBEC3G
CNTLN ANGPTL4 DDR2 WDPCP NUBPL HOXA2 MGP GALNT3 RIMS2 CEBPD CPED1 ARAP1 PLA2G5 AKNA KLHDC9 CLDN15 RAB3IL1 PTGER2 CH25H ZNF317 MMP16 ST18 CCDC69 SFRP1 IQGAP3
HUNK NPY2R GALNT4 CRYBA2 HOXA10 LPCAT3 ABCA5 MTFR1 CASP5 TBXAS1 STXBP5L ESPL1 MRO EME1 LETM2 LRFN5 MTUS2 ANKRD27 ASXL3 ADH1A PPP1R1B MME IMPA1 NME7 MTBP
HOXC4 APOL3 PRELP DSE SKA1 SNRPB2 PLA2G4C BATF3 CCNE2 MFAP4 PTGER1 ENTPD6 SRRM3 SLC25A23 PRKCD GYPB KCNE3 CNTN3 NT5M EIF4E3 CXCL2 LRP3 ANAPC2 IQCB1 TBC1D22B
CDKN2C PTX3 KIF4B TEX29 DNAI4 MAN1A1 STXBP5 TRIM38 RIMBP3C CPXM1 GLRX NDRG1 KLC4 BICC1 GOPC TMEM179 ADCY4 POMT2 CDCA3 DPF3 GPNMB SLC9B2 SMN1 CSTB XYLT1
ZNF395 SLC9A6 COL12A1 AMPD2 NANOGP8 DUS4L RNLS ARMCX5 IL20RA DCX BCHE KRT19 DPP10 GBGT1 IL17RC VEGFD CLBA1 DOCK10 CCNK TIMM8A PANK1 CRABP2 LMO2 DUSP1 NEU3
ADM CBX7 DMKN ANKRD22 SNX13 MCFD2 GPD1L CDC50B NDC80 BRD1 INPP5F HPGD PANK2 ABHD12B TNFRSF9 TAC1 STRIP2 WDR81 SCLY RIMBP3B HSPA12B IPO7 ADAMTS5 GAS6 IRX4
FXYD7 QPCT CHST8 PGA3 POC1B-GALNT4 PIBF1 SLC12A2 C1QTNF2 CNST SIRPA SERPING1 AHDC1 LY96 TWIST2 SEMA3E CRELD1 DNAAF3 TMEM156 TAMALIN GTF2H2 CEACAM21 CILP ST8SIA5 PDE10A PDPR
FOXG1 SULT1A3 DRAM1 MUSK ZDHHC1 FOXRED1 MAD2L1 HOXB3 CCNB1 AGMO DDIT3 PHKA1 PTPRF NUP58 TBX3 RSPH3 RGS11 SLC7A1 LRRC4C TNFRSF10A CNOT6L CEBPB SLC29A3 EPB41L3 TNFSF15
ABCC9 CHST9 GAS2 DDX39B ATP8A2 CNRIP1 SOCS3 APOL4 SPC25 TRDMT1 DTL CLMN DLGAP5 PDE4B FBXO17 CCDC74B RPP25 PLAT ZRANB1 TMEM164 MARCHF3 KLHDC7B HNRNPA1L3 CCND2 RAD51B
SLC25A27 GPR143 PLAC1 BCAS1 GCH1 GYPC LRRC61 FAP NRXN1 GSTM5 CMBL UPF2 DNAAF11 ANGPT4 DNAJC16 TNFRSF10D CD302 RNF111 ZNF679 LRRN4CL PRUNE2 SLIT3 H4C9 CNTNAP3 SLC38A4
TLN2 ENTPD3 TBC1D2 IL6ST ZNF841 ARMCX1 AP1AR DNAAF9 FBLN1 FRMPD3 CLTRN C1S AK5 THNSL2 RORA SLFN11 CAPN6 DENND3 PODN USP24 B3GNT5 INKA1 TSLIG3B HOXA13 RTN4RL1
MFAP3 ACOT11 SETMAR ATP8B4 CXCL6 SCIN CFAP210 H2AJ FEV EDN3 APOBEC3F ANKRD39 SFR1 VWC2 VASH1 LPAR3 CFAP100 NR4A1 NELL1 PPIF FMO4 DCBLD2 ARID3C HAS2 SMAD6
TRPC3 CP IFITM2 VWDE TCAF2C B3GNT9 MYBL2 FOXJ2 TRIM27 CALCA SLC20A1 IQSEC3 F10 IFNGR1 PPARG KCTD9 COL15A1 ROBO2 LINGO1 KAZALD1 TRIM71 HIC2 KCNIP4 CHRNA3 ZNG1E
SHOX2 TNFRSF8 PLXNB1 MBNL3 HLA-DRB3 FCRLB GALNT14 TERF1 ZFHX4 OXNAD1 GLCE NSUN7 TNFRSF21 MARCHF4 INPP4B KCTD12 HTATIP2 ADAM19 CENPM TIMP3 SOX18 TWIST1 APOBEC3D SLC25A37 RIMBP3
PTBP3 SPTSSB SLC5A7 ABCA9 ABTB2 VCAM1 SNAI2 ACSS1 IRAK1BP1 PIF1 RARRES1 S1PR5 H4C2 NKAIN4 RERG AMPD3 GUCY1A1 PALM2AKAP2 FMO1 PLXNA2 HMOX1 EMID1 FBLN2 ARMCX5-GPRASP2 SYTL4
TGFBR3 TCAF2 HOXD3 VDR SNX24 TINAGL1 CD68 TIAM1 BRWD3 TBX5 CDC25A KIF18B LPAR1 SBSPON KIF4A RAB8B TNFAIP6 PLPP7 IFT27 PCSK6 ARSI COBLL1 CLCN6 PCOLCE2 CTSV
NUP153 CASS4 RXRA NYNRIN CCDC141 CARS1 PTGIS MALRD1 ABTB3 EMP2 MAP10 SASH1 PRRT4 ZNF735 LDB2 NRSN2 APOBEC3B CCT6B GCN1 SHH CSF1 HLA-DRB4 PTPRT SULT1A2 TAFA2
FAM199X CYP27A1 AARD SOCS1 EPHA2 CBR1 HCLS1 TYMP LACC1 MAP3K20 SMN2 MIGA1 APOBEC3H FREM1 PRRT3 KLHL4 HIBADH SPX NEURL1 ZNF722 NXT1 PCDHGB6 ARL6 FSTL5 IGFBP6
SMG5 ITGA3 GTF2IRD2B EFHD2 ZC3H18 TRMT1 ZNF780B GLUD1 CDCA8 CTHRC1 ATP2A3 EGFLAM TERT GALNT15 KCNA4 TSHZ2 SYNGR1 BDKRB1 PLD4 KIF11 PBK TRPC5 H4C8 CTTNBP2 SERPINF1
MITF NR4A3 RTL5 TRIL NLN KLHL13 IRX1 NEK6 NEK2 BTG1 DYRK3 HOPX DPT ID2 SHC3 SAMD5 ZNF607 LY6H SLC2A3 ZNF267 NTSR1 DEPDC1 WDR19 MMP17 EIF4A2
RELT G0S2 NOM1 NEURL1B ZNF557 COL23A1 HNRNPA1 ZBTB41 LRRTM1 CRYBG1 ASB4 DGCR8 HS6ST2 AKNAD1 ENG PEX10 TRIM7 VPS37B PRDM6 TPBG MUSTN1 PDE1A SCG5 ANKRD29 EOLA1
MPDZ GLP2R DHX34 ADH1B PRC1 SOSTDC1 GREM1 PIMREG DSG3 YDJC CCDC74A RANBP2 SLC22A3 GPR4 ADRA2A DENND6B RPL39L PLD1 TMEM243 SSTR1 TSPEAR ADSS1 DIPK2A TK1 STEAP1B
RESF1 VIT HLX PPIL6 IER2 ZNF846 FRMPD4 H4C4 KMT2C USP19 KY CDT1 FADS1 PACC1 ANTXR1 TNFSF18 H4C1 GSTO1 TCIM MCTP2 SGSH ZYG11B TAF4B PITX1 LPXN
TATDN2 ABCB7 RAP2B TNXB RGR PLK1 HECTD4 NKX2-2 KIF5A SMG7 MT2A CITED1 COL5A3 MAFB ZKSCAN1 PYGB MMP2 SACK1D EPOR ZNF398 NUSAP1 DMC1 SPIN4 REP15 PLA2G15
SEMA7A EMILIN1 SH3BP1 GRM8 GRAMD4 BIRC5 CYB561D1 PENK GYPA FMN2 SQOR HSD17B11 ZNG1B IQCE TCF19 ANKDD1B CACNA2D1 JAKMIP3 EIF4EBP3 DDC MARCKS OPLAH OMG MILR1 NR2F2
TMTC2 SELENOP KCNS2 ADAMTSL1 ATF5 IL7 ZNF45 ADI1 RCVRN PRKAG2 KATNIP TGFB2 PLA2G4A FXYD6 ATP2B1 SHROOM3 CYP4V2 TNNT1 MDK ITGA6 CENPU IL6 GUCA1A BRCA1 RBM12B
TM4SF20 MED23 PTH1R IFITM1 NLRP1 ST3GAL5 H2AX PEX5L HLA-DQA1 TNS2 VRTN ESM1 NRP2 KCNK6 MC4R GTF2H2C SLC37A2 PLXNC1 FXYD2 LHX9 RGS9 CISH HLA-DQB1 IMMP2L OR51E2
ARHGAP20 FAM234B F3 GRIPAP1 TMEM220 STC1 ATL1 GTF2IRD2 PI16 FLRT1 SHB ERG GDF7 FXYD1 PLSCR4 FOS HNRNPA1L2 SCGB3A2 GYPE CLMP POU2F2 EVC2 SIM1 ASPA FAIM2
PGA5 LGSN HDHD3 STAT5A ERP27 CABLES1 LYN NT5DC2 KCNE4 SHANK1 LRRN4 FUT4 LIG1 S100A4 LUM RNASE4 CAMSAP2 TMEM130 LRRK1 MKX TRPV4 CD55 DNMT3B MRGPRF HOXA6
C1QTNF1 DUSP23 CARD6 METRNL P2RX5 ZCCHC3 NARS2 PELP1 TFRC MPPED1 HSD17B2 PELI3 KCNMB4 NCAPH HGF PLCXD2 FKBP7 NEK11 STOM FOXQ1 CDKL1 GRK5 MECOM HOXD13 ABCA6
ZIK1 ZNF512 TMEM140 PPP1R42 FHAD1 CACNA1G BCS1L GAR1 DNER KIF14 ATP6V1B1 CLDN11 JUNB UCHL3 NRP1 SERPIND1 HAND2 ZNG1A FKBP11 CAMK1G OAF PLEKHF1 PGM2L1 SVEP1 IL1B
GRIN2D KLHL21 DLK1 LRRC20 ALDH1L1 CPXM2 CRABP1 TBCD KITLG MAP3K12 AGMAT ZNF496 SERPINB2 GUCA1ANB-GUCA1A FLACC1 CEP120 TSPAN11 PTGER3 PRG4 FOXA2 PET117 TIPE3 THAP1 IRAK3 SH3GL3
ST7 IDH3B SLFN13 GABRA5 SLC38A9 EPHA7 KATNAL2 DNAL1 TMEM176B ZCCHC4 CXCL12 PRIM1 TLE2 ART5 ARHGAP24 HIC1 ERCC6L DUSP9 SMCO3 OCIAD2 ERC2 DSEL CHERP PTGS1 PKMYT1
ADH1C SYNPO ENPP1 TSLP ANXA8L1 ORC1 SACK1F TRERF1 IFITM3 ETS2 CENPA NFE2L3 EPM2A IL16 DPP4 IL11RA MCM3 TSPAN5 CHGB LYST CALHM2 FRS2 CCDC148 KANK1 CCDC85A
HOXA9 LURAP1L VTN FAM120A CTSS HOXA11 PDGFRL HHLA1 CDK1 MKKS SLC43A1 KIF2C SPAG5 C2 ADGRD1 IGFBP4 CSGALNACT1 CLDN5 CA12 PIAS3 BDKRB2 MYOCD ARHGAP28 NKD1 ELMOD3
TRPC6 JDP2 BHMT2 LPIN2 ZKSCAN4 PRDM8 FAM78A RPP21 KIF26A TMC6 RFX3 BOP1 FHIP2A SKA3 MRPS26 SLC48A1 HOXC6 HOXD9 USP27X PTPN22 FLT1 ADAMTS20 RGS3 SLC25A20 CBLN3
TCF21 SYNE3 CEP162 FABP3 LIPC SLC7A3 COL16A1 SGCD PIEZO1 MYL7 C1QTNF7 DHRS3 DUSP4 SLC27A3 MDFIC TNXA PBLD NRN1 GPRASP2 INO80D SULF1 CD200 ETV3 ADCY3 APOL1
GNAI1 OLFML3 ALPK1 KCNJ15 LRRC17 OXTR RFC3 ATP6V1E2 SPHK1 BTBD1 ALDH1A1 JCAD NFATC2 RNF145 CENPS-CORT ZNF506 OTOGL TRIM29 GPC3 PCSK9 MOCOS CD74 NFIL3 SLC38A6 FGD1
DNAJC22 ZFAT ANXA8 IDO1 SMPDL3A POM121B PRKG2 CPB1 TIMP1 LXN FOSL1 SLC26A2 SEMA3D HMX3 DYNC2H1 SPAG17 PRLR PDE3B LRRC32 SLC6A8 COL7A1 FAM167B HEATR5A CNTNAP3B HNRNPUL2
PDGFRB ENPP5 TBX1 HLA-DRB5 EOLA2 NTNG2 RNF144A FRAT2 CUX2 SLC45A1 MDGA2 HCK WDR86 FOXM1 PCDHB8 LRRC43 SLC40A1 IRF8 MFRP SGCG EGFL6 KIAA0408 ANTXR2 RRM2 TROAP
SERPINB9 DNAJC12 CENPS RELN MORN4 NRROS FBLN7 MCOLN3 CRIP2 ADGRA2 ARRDC4 PROK1 XAF1 IFITM10 SUCO SHISA3 SLC7A7 RGS7 CTSL STAR CARS2 SPINK5 TLCD3A MGST1 HRH3
NUAK2 KIF6 LAT STEAP1 EPAS1 ZNF836 FGF10 WDR62 NET1 MAMDC2 LACTB ANGEL1 RBPMS2 CBX8 BAIAP2L2 CDC45 BUB1B INTS7 INSRR KLKB1 SOWAHD PTGIR TOP2A IRX2 GLDN
RAD51 A4GALT S1PR1 HOXA3 KIF13B FTH1 DYNLT5 ADGRL3 HS3ST3A1 PTPN13 APCDD1 ATG10 UMAD1 GATM PLEKHM1 TOM1 H4C14 EHD3 CDCA7 IGF2 AGPAT2 CILP2 CYS1 MASP2 KIZ
AURKB CSMD1 TCEA3 ZMAT4 SBSN HK2 RSPO2 CFAP47 GALNT6 CDC20 KCTD15 NANP ALX3 CENPK CCDC7 TNFAIP3 SLC35G2 ARL4C PGM2 LSAMP PLAAT1 TMEM88 CHEK2 SERPINE2 PITPNC1
RALYL CEP290 CLYBL PKN2 AKAP11 SLC22A4 MT1X SPHKAP CXCL5 SCN8A PPFIBP2 IGHMBP2 TFAP4 TFPI2 CD9 PPP2R1B ATP8B2 EGR1 RTN4RL2 KCNK15 EGR3 HEPACAM CELSR1 NXPH2 KLHL15
MAOA ABL2 NPR1 PNMA3 SEMA6B ERICH2 SATB1 EBF3 MTERF4 KIF22 PRRX2 FSD1 CYBRD1 PREP WDR59 ACP5 CKS1B DOK6 SIDT2 PYCR2 LY6E TAF2 XYLB PGA4 ATAD2
SDAD1 MXD1 PDGFD SYNGR2 PDE4A CCDC170 AKAP10 PRSS16 IFIT1 NHLRC2 ADAM33 DDHD2 PLPP3 DPYSL2 AKR1C4 PDK1 ELOVL2 PAMR1 ST3GAL6 ITGA1 MMP15 GATA2 AXL ZNF585B VWA3A
RGCC CCN5 ZNF236 MYL3 CENPW APLNR ADAMTS9 PHGDH CUTA HMGA2 SNAP25 COLEC12 RECK HPSE PRTG FOXA1 TACR1 WDR37 MEST HHIPL1 INTS12 PTGFR FAM162A SLIT2 HOXA7
C1QTNF12 CFD AGTPBP1 H4C12 E2F1 ANKRD35 TMEM200B ADAMTS4 HS3ST4 MASP1 HPCAL4 SLC1A5 CYB5A APOD IL20RB TRIB3 GPR68 TNFRSF10C HOXA5 ZNF319 CD36 NANOG PTPRB TNNT2 DSC3
CHRM2 TSPOAP1 ZDHHC8 PHYHD1 HOXB2 ABCC4 GNPDA1 FIBIN IGSF10 AMD1 CENPP PTPN3 H4C13 RFX8 XPNPEP2 AEBP1 MYO5A MYLIP DUSP18 ALOX5AP RDH13 LAMP1 FOXF1 GPR153 C1GALT1
PDZD2 DENND4A HOXB4 AGPAT3 H1-4 AGPAT5 SULT1E1 FAM222A TEK FAM20C CNTNAP1 FOXH1 ISM1 BEST1 CCDC71L ATP1B1 TMX4 ANKRD1 CNIH3 CBLN2 HMGN2 CCDC126 PPP6R2 PTCH1 SOD3
MMP1 TNS3 NEK5 GTF2H2C_2 SLC16A5 EPHA3 ZFP42 CHD8 GPR149 CCN4 ERO1B SULT1A1 SLC49A3 H4C16 GAK DNAJB4 FBXL2 HERC2 ATP7B CAMTA2 PEAR1 RAPGEF6 PES1 POM121 PLBD1
SH3PXD2A AVPI1 FAR1 NEIL3 ITGA2 PLPP2 IDH1 PCDHB13 AMH SFXN2 AKR1C3 FIGNL1 PITPNB OLR1 SLC43A3 ID1 KCNK2 EEF1AKMT4 INMT PPP3CB CDC25B APOL2 S1PR2 TNFRSF10B IL1R1
BCAR3 TRMT1L PSD3 EFNA5 IDS RND3 ELAPOR1 EREG CPZ ARHGAP23 SLC7A8 RAPGEFL1 POC1A GSTM1 SH3RF2 MAN2A1 DNMBP FLVCR2 CPEB2 TATDN1 PLCB1 PSAT1 FBXO34 GORASP1 TMEM119
SOX12 SESTD1 INSIG2 SLC35A5 USF3 SLC1A7 SLC2A14 ICA1 TYMS CLU ZNF780A EVI2B GPR39 ADGRB1 H4C3 HEG1 GAS1 ZFP36 IL15RA GPRASP1 PSMF1 HOXD10 GPRC5C PTP4A3 SPRY2
ZNF558 PLEK2 ZNF697 RNF208 WASF3 NDST3 STEAP2 TPST1 GLUD2 BDNF WNT2 RECQL LSS THRB ESRRA GNA12 CAD CXCL1 CCNA2 PLCL1 TUB ABCA13 KHK ABO TNRC18
CHDH SYT7 FRA10AC1 CLCN5 DMXL2 EYA1 FMNL1 TIGD2 YARS2 ZNF574 F2RL2 FAM167A SCPEP1 FXYD6P3 CFAP99 SPATA9 CD1D CPD RANBP6 SLC6A15 LRCH1 RPGR FAM110B IL33 PAQR5
SCN2A ZUP1 SMARCA1 NANOGP1 MRPL45 PERP VSTM4 EDNRA TIPE1 PRX POM121C FLRT2 ZWILCH GABRP FRAT1 KRT8 CLXN FAM149A CNTNAP3C PPARGC1A PCDH18 NRXN2 WFDC1 CNR2 IGFBP1
DTD1 SLC26A11 SNX32 GTPBP10 PABPC4L OSGIN1 FBXO5 ABCD4 HOXD8 KLHL11 CCNJ NAMPT SMOC2 CLSTN2 DGKE REEP2 SLC35D2 SLC17A6 CARD19 GAP43 ABCA3 ZNF503 NME3 TBX15 CD109
BFSP1 PRKG1 GPSM2 C1R P2RY1 SAPCD2 PLA2G2A HMCN1 ITPR2 MESP1 AMOT ZNF23 C1QTNF6 CENPV LRP11 TBX2 CSRP1 AKR1C2 KYNU ALDH1A3 H4C11 WT1 FOXP2 ITPRIP SLC8A2
INTS2 NOS3 PCGF6 NPDC1 CCDC178 TMEM200A POC1B PRSS12 ZNF486 DRC2 SLC38A10 LAMA1 PDLIM3 ZKSCAN3 LRRC15 OGN SPON2 LGR5 TMEM63C GREM2 DUSP6 PLK4 PODNL1 ARMC3 HJURP
PITX2 POU2AF3 TRIM6 HOXC8 LIN28A OLFML1 PCOLCE ALDH2 THSD7A BEND5 DGKB SNPH SGCZ GABRE TRIM61 HLA-DQB2 MAOB JAK2 H4C15 CDCA5 JAK3 CTSB SPC24 FZD4 MED1
MPZ RSPO4 HROB THBS2 HSF2BP ZFP30 OLFM3 KANK4 PPP1R3C PTGS2 POLM AURKA JOSD1 TECPR2 ARX PRRX1 C1QTNF5 SPON1 SLC18A2 SLC25A16 OBSCN RNF125 DCST2 NAA20 EZH1
SH2D4A VANGL1 PKP4 ITGBL1 CALN1 ZNF367 HLA-DQA2 AQR LAMA4 SLC6A4 LIN37 MSX1 L1TD1 ZNF569 RTL1 POMT1 H4C5 ASF1B CCNF PCP4 UBE2E1 SNX9 LZTS3 RIMKLB OSBPL8
IRAK2 MLKL NCKIPSD MNS1 MEOX2 IL12A BBS1 BHLHE22 CFAP276 ACVRL1 FGD5 AQP11 SLC52A3 PLPP6 RARG DKK2 ACKR4 RMI2 CDH18 DNAJC2 SAMD12 FTL TBX4 CTNNA2 CDC25C
SACS ZNF521 NFATC4 IRF6 PRR5 STX7 SCMH1 CDNF MAP3K8 PALB2 SYPL2 FGL2 NUP88 NID2 SLC38A2 SLC22A15 PDE7B NAPB KLHDC4 FAM180A RIN2 TTL CELF6 H2BC18 DAW1
TOR1B GGTA1 CDC42EP3 BTBD3 ALG12 PLEKHF2 CDH23 KIF20A HSPB7 CXCL3 CLEC11A SEC22C TSTD3P DKK1 SERPINB8 H4C6 SULT1A4 TPH2 PDGFRA LRRC8C KLF15 MAB21L1 GALT HSPA1A FMOD
NR5A2 ASL EEIG2 ATPAF2 SFXN4 POT1 AKR1C1 ABCA7 FOXRED2

Gene list: PMC10282096-41467 2023 39038 MOESM4 ESM.xlsx-All Genes Upregulated-ENSG00000177426 TGIF1
Study: PMC10282096
